# Valve, Lymph node

Organism: Mus musculus
Source: singleCellBase
Tissue: Lymph node

Markers, PMID 32426372 (4):
- Cldn11 (claudin 11)
- Esam (endothelial cell-specific adhesion molecule)
- Foxc2 (forkhead box C2)
- Gata2 (GATA binding protein 2)

Papers: A Single-Cell Transcriptional Roadmap of the Mouse and Human Lymph Node Lymphatic Vasculature
